Laryngospasm
Homo sapiens, Human Phenotype Ontology gene annotations

A spasm (involuntary contraction) of the vocal cords that can make it difficult to speak or breathe.

Identifier: HP:0025425
Parent terms: is a Abnormal larynx physiology

Genes with this phenotype in their diseases (40):
- ATXN2 (ataxin 2): Amyotrophic lateral sclerosis (ORPHA:803, very rare)
- NEK1 (NIMA related kinase 1): Amyotrophic lateral sclerosis (ORPHA:803, very rare)
- OPTN (optineurin): Amyotrophic lateral sclerosis (ORPHA:803, very rare)
- GLT8D1 (glycosyltransferase 8 domain containing 1): Amyotrophic lateral sclerosis (ORPHA:803, very rare)
- UNC13A (unc-13 homolog A): Amyotrophic lateral sclerosis (ORPHA:803, very rare)
- UBQLN2 (ubiquilin 2): Amyotrophic lateral sclerosis (ORPHA:803, very rare)
- FIG4 (FIG4 phosphoinositide 5-phosphatase): Amyotrophic lateral sclerosis (ORPHA:803, very rare)
- MATR3 (matrin 3): Amyotrophic lateral sclerosis (ORPHA:803, very rare)
- SPINK5 (serine peptidase inhibitor Kazal type 5): Netherton syndrome (OMIM:256500, 2/2)
- CHCHD10 (coiled-coil-helix-coiled-coil-helix domain containing 10): Amyotrophic lateral sclerosis (ORPHA:803, very rare)
- ANG (angiogenin): Amyotrophic lateral sclerosis (ORPHA:803, very rare)
- PFN1 (profilin 1): Amyotrophic lateral sclerosis (ORPHA:803, very rare)
- CCNF (cyclin F): Amyotrophic lateral sclerosis (ORPHA:803, very rare)
- ANXA11 (annexin A11): Amyotrophic lateral sclerosis (ORPHA:803, very rare)
- SOD1 (superoxide dismutase 1): Amyotrophic lateral sclerosis (ORPHA:803, very rare)
- GBA1 (glucosylceramidase beta 1): Gaucher disease type 2 (ORPHA:77260, frequent)
- SQSTM1 (sequestosome 1): Amyotrophic lateral sclerosis (ORPHA:803, very rare)
- SCN4A (sodium voltage-gated channel alpha subunit 4): potassium-aggravated myotonia (OMIM:608390); Myotonia fluctuans (ORPHA:99734, very rare)
- CHMP2B (charged multivesicular body protein 2B): Amyotrophic lateral sclerosis (ORPHA:803, very rare)
- GLE1 (GLE1 RNA export mediator): Amyotrophic lateral sclerosis (ORPHA:803, very rare)
- TARDBP (TAR DNA binding protein): Amyotrophic lateral sclerosis (ORPHA:803, very rare)
- TBK1 (TANK binding kinase 1): Amyotrophic lateral sclerosis (ORPHA:803, very rare)
- SRPX2 (sushi repeat containing protein X-linked 2): Self-limited epilepsy with centrotemporal spikes (ORPHA:1945, frequent)
- GABRG2 (gamma-aminobutyric acid type A receptor subunit gamma2): Self-limited epilepsy with centrotemporal spikes (ORPHA:1945, frequent)
- TAF15 (TATA-box binding protein associated factor 15): Amyotrophic lateral sclerosis (ORPHA:803, very rare)
- LRP12 (LDL receptor related protein 12): Amyotrophic lateral sclerosis (ORPHA:803, very rare)
- DCTN1 (dynactin subunit 1): Amyotrophic lateral sclerosis (ORPHA:803, very rare)
- DAO (D-amino acid oxidase): Amyotrophic lateral sclerosis (ORPHA:803, very rare)
- CFAP410 (cilia and flagella associated protein 410): Amyotrophic lateral sclerosis (ORPHA:803, very rare)
- CASR (calcium sensing receptor): autosomal dominant hypocalcemia 1 (OMIM:601198, 1/7)
- GRIN2A (glutamate ionotropic receptor NMDA type subunit 2A): Self-limited epilepsy with centrotemporal spikes (ORPHA:1945, frequent)
- FUS (FUS DNA/RNA binding protein): Amyotrophic lateral sclerosis (ORPHA:803, very rare)
- ERBB4 (erb-b2 receptor tyrosine kinase 4): Amyotrophic lateral sclerosis (ORPHA:803, very rare)
- PRPH (peripherin): Amyotrophic lateral sclerosis (ORPHA:803, very rare)
- TREM2 (triggering receptor expressed on myeloid cells 2): Amyotrophic lateral sclerosis (ORPHA:803, very rare)
- VAPB (VAMP associated protein B and C): Amyotrophic lateral sclerosis (ORPHA:803, very rare)
- NEFH (neurofilament heavy chain): Amyotrophic lateral sclerosis (ORPHA:803, very rare)
- TSPYL1 (TSPY like 1): sudden infant death-dysgenesis of the testes syndrome (OMIM:608800)
- VCP (valosin containing protein): Amyotrophic lateral sclerosis (ORPHA:803, very rare)
- HNRNPA1 (heterogeneous nuclear ribonucleoprotein A1): Amyotrophic lateral sclerosis (ORPHA:803, very rare)
